Organism: Rattus norvegicus
Source: Gene Ontology annotations
Aspect: biological process
Evidence codes: IBA biological aspect of ancestor; IDA direct assay; ISO sequence orthology; ISS sequence or structural similarity

Genes annotated directly (3):
- Dpys (dihydropyrimidinase): involved in, IDA PMID:8307005
- Aldh6a1 (aldehyde dehydrogenase 6 family, member A1): involved in, IDA PMID:2768248; IBA; ISO
- Dpyd (dihydropyrimidine dehydrogenase): involved in, ISS; IBA; ISO

GO term: thymine catabolic process
The chemical reactions and pathways resulting in the breakdown of thymine, 5-methyluracil, one of the two major pyrimidine bases present (as thymidine) in DNA but not found in RNA other than (as ribothymidine) in transfer RNA, where it is a minor base.
Identifier: GO:0006210
Synonyms: thymine breakdown; thymine catabolism; thymine degradation
Parent terms: is a pyrimidine nucleobase catabolic process; is a thymine metabolic process
